purinergic nucleotide receptor signaling pathway
Canis lupus familiaris, Gene Ontology annotations

The series of molecular signals initiated by an extracellular purine nucleotide binding to its receptor, and ending with the regulation of a downstream cellular process, e.g. transcription.

Identifier: GO:0035590
Synonyms: purinergic nucleotide receptor signalling pathway
Parent terms: is a cell surface receptor signaling pathway
Child terms with annotated genes: G protein-coupled purinergic receptor signaling pathway (6); G protein-coupled purinergic nucleotide receptor signaling pathway (10)
Aspect: biological process
Evidence codes: IEA electronic annotation

Genes annotated directly: involved in, IEA (8):
- HCAR2 (hydroxycarboxylic acid receptor 2)
- P2RX1 (purinergic receptor P2X 1)
- P2RX2 (purinergic receptor P2X 2)
- P2RX3 (purinergic receptor P2X 3)
- P2RX4 (purinergic receptor P2X 4)
- P2RX5 (purinergic receptor P2X 5)
- P2RX6 (purinergic receptor P2X 6)
- P2RX7 (purinergic receptor P2X 7)

Further genes annotated to more specific terms (15):
P2RY6, P2RY1, P2RY2, ADORA2A, GPR171, P2RY14, PTAFR, GNAI2, P2RY11, GPR87, ADORA3, ADORA2B, ADORA1, P2RY12, P2RY8
